Organism: Escherichia coli K-12
Source: Gene Ontology annotations
Aspect: molecular function
Evidence codes: IBA biological aspect of ancestor; IDA direct assay; IEA electronic annotation

Genes annotated directly (1):
- ileS: enables, IDA PMID:4581276; IDA PMID:764868; IEA; IBA

GO term: isoleucine-tRNA ligase activity
Catalysis of the reaction: L-isoleucine + ATP + tRNA(Ile) = L-isoleucyl-tRNA(Ile) + AMP + diphosphate + 2 H+.
Identifier: GO:0004822
Synonyms: isoleucyl-tRNA synthetase activity
Parent terms: is a aminoacyl-tRNA ligase activity
